# Hermansky-Pudlak syndrome 7

Organism: Mus musculus
Source: Rat Genome Database disease ontology annotations
Evidence codes: IAGP association of genotype and phenotype; ISO sequence orthology

A Hermansky-Pudlak syndrome that has material basis in homozygous mutation in the DTNBP1 gene on chromosome 6p22.3.

Genes annotated directly (1):
- Dtnbp1 (dystrobrevin binding protein 1): IAGP from MouseDO; ISO from OMIM; ISO from ClinVar PMID:12923531

Identifier: DOID:0060545
Synonyms: DTNBP1-RELATED CONDITION; HPS7
Parent terms: is a Hermansky-Pudlak syndrome
